# rheumatoid arthritis

Organism: Caenorhabditis elegans
Source: Alliance of Genome Resources disease annotations
Evidence codes: IEA electronic annotation

An arthritis that is an autoimmune disease which attacks healthy cells and tissue located in joint.

Associated genes (105):
- npr-24 (G-protein coupled receptors family 1 profile domain-containing protein): implicated via orthology, IEA based on OPRM1 (Hsa)
- daf-12 (Nuclear hormone receptor HR3;Nuclear hormone receptor family member daf-12): implicated via orthology, IEA based on VDR (Hsa)
- hap-1 (Inosine triphosphate pyrophosphatase): implicated via orthology, IEA based on ITPA (Hsa)
- B0252.3 (Major facilitator superfamily (MFS) profile domain-containing protein;Putative transporter B0252.3): implicated via orthology, IEA based on SLC22A4 (Hsa)
- hsp-12.2 (Heat shock protein Hsp-12.2): marker via orthology, IEA based on HSPB1 (Hsa)
- chil-23 (GH18 domain-containing protein): marker via orthology, IEA based on CHI3L1 (Hsa)
- chil-8 (GH18 domain-containing protein): marker via orthology, IEA based on CHI3L1 (Hsa)
- ccch-5 (C3H1-type domain-containing protein): implicated via orthology, IEA based on Zfp36 (Mmu)
- acr-15 (Acetylcholine receptor subunit alpha-type acr-15): marker via orthology, IEA based on Chrna7 (Rno)
- C35D6.4 (C3H1-type domain-containing protein): implicated via orthology, IEA based on Zfp36 (Mmu)
- zmp-6 (Peptidase metallopeptidase domain-containing protein): marker via orthology, IEA based on MMP3 (Hsa)
- chil-18 (GH18 domain-containing protein): marker via orthology, IEA based on CHI3L1 (Hsa)
- mthf-1 (putative methylenetetrahydrofolate reductase (NADPH)): implicated via orthology, IEA based on MTHFR (Hsa)
- chil-2 (GH18 domain-containing protein): marker via orthology, IEA based on CHI3L1 (Hsa)
- cah-5 (Putative carbonic anhydrase 5): implicated via orthology, IEA based on CA1 (Hsa), CA2 (Hsa)
- hsp-25 (SHSP domain-containing protein): marker via orthology, IEA based on HSPB1 (Hsa)
- Y52D5A.2 (Tyrosine-protein kinase): implicated via orthology, IEA based on Zap70 (Mmu)
- hsp-4 (Endoplasmic reticulum chaperone BiP homolog;Heat shock 70 kDa protein D): marker via orthology, IEA based on HSPA5 (Hsa)
- hsp-12.1 (SHSP domain-containing protein): marker via orthology, IEA based on HSPB1 (Hsa)
- acr-9 (AcetylCholine Receptor): marker via orthology, IEA based on Chrna7 (Rno)
- F38C2.7 (C3H1-type domain-containing protein): implicated via orthology, IEA based on Zfp36 (Mmu)
- nhr-48 (Nuclear hormone receptor family member nhr-48;Nuclear receptor domain-containing protein): implicated via orthology, IEA based on VDR (Hsa)
- F01G10.10 (BPI2 domain-containing protein): marker via orthology, IEA based on LBP (Hsa)
- eat-2 (Neuronal acetylcholine receptor subunit eat-2): marker via orthology, IEA based on Chrna7 (Rno)
- cht-1 (putative endochitinase): marker via orthology, IEA based on CHI3L1 (Hsa)
- paf-1 (1-alkyl-2-acetylglycerophosphocholine esterase): marker via orthology, IEA based on PLA2G7 (Hsa)
- crn-6 (Cell death-related nuclease 6): implicated via orthology, IEA based on Dnase2a (Mmu)
- chil-17 (GH18 domain-containing protein): marker via orthology, IEA based on CHI3L1 (Hsa)
- tyms-1 (Thymidylate synthase): implicated via orthology, IEA based on TYMS (Hsa)
- acr-7 (Acetylcholine receptor subunit alpha-type acr-7): marker via orthology, IEA based on Chrna7 (Rno)
- chil-11 (GH18 domain-containing protein): marker via orthology, IEA based on CHI3L1 (Hsa)
- chil-13 (GH18 domain-containing protein): marker via orthology, IEA based on CHI3L1 (Hsa)
- chil-15 (GH18 domain-containing protein): marker via orthology, IEA based on CHI3L1 (Hsa)
- acr-14 (AcetylCholine Receptor): marker via orthology, IEA based on Chrna7 (Rno)
- acr-10 (AcetylCholine Receptor): marker via orthology, IEA based on Chrna7 (Rno)
- cah-6 (Carbonic anhydrase): implicated via orthology, IEA based on CA1 (Hsa), CA2 (Hsa)
- sta-1 (Signal transducer and activator of transcription 1): implicated via orthology, IEA based on STAT3 (Hsa)
- Y69E1A.3 (Tyrosine-protein kinase): implicated via orthology, IEA based on Zap70 (Mmu)
- hsp-6 (Heat shock protein hsp-6): marker via orthology, IEA based on HSPA9 (Hsa)
- acr-25 (AcetylCholine Receptor): marker via orthology, IEA based on Chrna7 (Rno)
- pvf-1 (Platelet-derived growth factor (PDGF) family profile domain-containing protein): marker via orthology, IEA based on PDGFB (Hsa)
- K03B8.6 (uncharacterized protein): marker via orthology, IEA based on MMP9 (Hsa)
- nuc-1 (Deoxyribonuclease-2): implicated via orthology, IEA based on Dnase2a (Mmu)
- haf-8 (HAlF transporter (PGP related)): implicated via orthology, IEA based on TAP2 (Hsa)
- gop-1 (Protein CLEC16A homolog): implicated via orthology, IEA based on CLEC16A (Hsa)
- C55C3.1 (BPI2 domain-containing protein): marker via orthology, IEA based on LBP (Hsa)
- F23F12.3 (SLC22 family MFS transporter): implicated via orthology, IEA based on SLC22A4 (Hsa)
- Y116A8C.19 (C3H1-type domain-containing protein): implicated via orthology, IEA based on Zfp36 (Mmu)
- aap-1 (SH2 domain-containing protein): marker via orthology, IEA based on PIK3R1 (Hsa)
- eco-1 (N-acetyltransferase ESCO2): marker via orthology, IEA based on ESCO2 (Hsa)
- gon-1 (A disintegrin and metalloproteinase with thrombospondin motifs gon-1;Peptidase M12B domain-containing protein): marker via orthology, IEA based on ADAMTS4 (Hsa), ADAMTS5 (Hsa)
- K09B11.5 (Tyrosine-protein kinase): implicated via orthology, IEA based on Zap70 (Mmu)
- set-16 (PHD-type domain-containing protein): implicated via orthology, IEA based on Kmt2c (Rno)
- acr-11 (AcetylCholine Receptor): marker via orthology, IEA based on Chrna7 (Rno)
- smf-3 (NRAMP-like transporter smf-3): implicated via orthology, IEA based on SLC11A1 (Hsa)
- C06E8.5 (Lipid-binding serum glycoprotein C-terminal domain-containing protein): marker via orthology, IEA based on LBP (Hsa)
- hrpa-1 (Heterogeneous nuclear ribonucleoprotein A1): implicated via orthology, IEA based on Hnrnpa2b1 (Rno)
- W01C8.5 (DM13 domain-containing protein): implicated via orthology, IEA based on THBD (Hsa)
- oct-1 (Organic cation transporter 1): implicated via orthology, IEA based on SLC22A4 (Hsa)
- cah-3 (Putative carbonic anhydrase 3): implicated via orthology, IEA based on CA1 (Hsa), CA2 (Hsa)
- oct-2 (Major facilitator superfamily (MFS) profile domain-containing protein): implicated via orthology, IEA based on SLC22A4 (Hsa)
- chil-24 (GH18 domain-containing protein): marker via orthology, IEA based on CHI3L1 (Hsa)
- paf-2 (Platelet-activating factor acetylhydrolase homolog 2): marker via orthology, IEA based on PLA2G7 (Hsa)
- T22F7.1 (Major facilitator superfamily (MFS) profile domain-containing protein): implicated via orthology, IEA based on SLC22A4 (Hsa)
- acr-19 (AcetylCholine Receptor): marker via orthology, IEA based on Chrna7 (Rno)
- cebp-2 (CCAAT/enhancer-binding protein homolog 2): marker via orthology, IEA based on CEBPB (Hsa)
- hif-1 (Hypoxia-inducible factor 1;PAS domain-containing protein): marker via orthology, IEA based on EPAS1 (Hsa), HIF1A (Hsa)
- ced-3 (Cell death protein 3 subunit p17): marker via orthology, IEA based on CASP7 (Hsa)
- T25B9.5 (Tyrosine-protein kinase): implicated via orthology, IEA based on Zap70 (Mmu)
- sel-11 (E3 ubiquitin-protein ligase hrd-1): implicated via orthology, IEA based on SYVN1 (Hsa)
- lin-12 (lin-12/Notch intracellular domain): marker via orthology, IEA based on NOTCH4 (Hsa)
- kin-21 (Tyrosine-protein kinase): implicated via orthology, IEA based on Zap70 (Mmu)
- smf-2 (NRAMP-like transporter smf-2): implicated via orthology, IEA based on SLC11A1 (Hsa)
- smf-1 (NRAMP-like transporter smf-1): implicated via orthology, IEA based on SLC11A1 (Hsa)
- ptpn-22 (Protein-tyrosine-phosphatase): implicated via orthology, IEA based on PTPN22 (Hsa)
- gst-23 (Glutathione S-transferase): implicated via orthology, IEA based on GSTM1 (Hsa)
- crn-7 (Cell-death-related nuclease 7): implicated via orthology, IEA based on Dnase2a (Mmu)
- pos-1 (RNA-binding protein pos-1): implicated via orthology, IEA based on Zfp36 (Mmu)
- Y116A8C.20 (C3H1-type domain-containing protein): implicated via orthology, IEA based on Zfp36 (Mmu)
- Y60A9.3 (C3H1-type domain-containing protein): implicated via orthology, IEA based on Zfp36 (Mmu)
- ccch-2 (C3H1-type domain-containing protein): implicated via orthology, IEA based on Zfp36 (Mmu)
- daf-16 (Forkhead box protein O): marker via orthology, IEA based on FOXO3 (Hsa)
- pcaf-1 (histone acetyltransferase): marker via orthology, IEA based on KAT2B (Hsa)
- C05C9.1 (BPI2 domain-containing protein): marker via orthology, IEA based on LBP (Hsa)
- smp-1 (Sema domain-containing protein;Semaphorin-1A): marker via orthology, IEA based on SEMA3C (Hsa)
- T19C3.5 (LBP/BPI/CETP family protein): marker via orthology, IEA based on LBP (Hsa)
- npr-28 (G-protein coupled receptors family 1 profile domain-containing protein): implicated via orthology, IEA based on OPRM1 (Hsa)
- unc-116 (Kinesin heavy chain): implicated via orthology, IEA based on KIF5A (Hsa)
- F23F12.13 (Major facilitator superfamily (MFS) profile domain-containing protein): implicated via orthology, IEA based on SLC22A4 (Hsa)
- Y46B2A.3 (Fibrinogen C-terminal domain-containing protein): marker via orthology, IEA based on MUC1 (Hsa)
- acr-16 (Acetylcholine receptor subunit alpha-type acr-16): marker via orthology, IEA based on Chrna7 (Rno)
- cnp-2 (Calcineurin-interacting protein 2): marker via orthology, IEA based on MUC1 (Hsa)
- hsp-90 (Heat shock protein 90): marker via orthology, IEA based on HSP90AA1 (Hsa), Hsp90aa1 (Rno)
- ZK1128.7 (SHSP domain-containing protein): marker via orthology, IEA based on HSPB1 (Hsa)
- dct-13 (C3H1-type domain-containing protein): implicated via orthology, IEA based on Zfp36 (Mmu)
- zmp-5 (Peptidase metallopeptidase domain-containing protein): marker via orthology, IEA based on MMP3 (Hsa); IEA based on MMP1 (Hsa), MMP3 (Hsa), MMP8 (Hsa) | implicated via orthology, IEA based on Mmp14 (Mmu)
- gst-10 (Glutathione S-transferase P 10;glutathione transferase): implicated via orthology, IEA based on GSTM1 (Hsa)
- hsp-110 (Heat shock protein 110): marker via orthology, IEA based on HSPA4 (Hsa)
- grk-2 (G protein-coupled receptor kinase 2): marker via orthology, IEA based on GRK2 (Hsa)
- grk-1 (G protein-coupled receptor kinase 1): marker via orthology, IEA based on GRK5 (Hsa), GRK6 (Hsa)
- haf-7 (HAlF transporter (PGP related)): implicated via orthology, IEA based on TAP2 (Hsa)
- hsp-60 (Chaperonin homolog Hsp-60, mitochondrial;Heat shock protein 60): marker via orthology, IEA based on HSPD1 (Hsa)
- hsp-3 (Heat shock 70 kDa protein C): marker via orthology, IEA based on HSPA5 (Hsa)
- mbd-2 (Methyl-CpG binding protein 2/3 C-terminal domain-containing protein): marker via orthology, IEA based on MBD2 (Hsa)
- C34F11.5 (Tyrosine-protein kinase): implicated via orthology, IEA based on Zap70 (Mmu)

Further genes annotated to more specific terms (16):
clec-86, cyp-29A4, dve-1, hrpf-2, mec-6, mif-1, nhr-23, poml-2, poml-3, poml-4, sulp-2, sulp-3, sulp-4, sulp-5, T22C1.6, Y38H6C.8

Identifier: DOID:7148
Synonyms: atrophic arthritis; RA; rheumatic arthritis or polyarthritis
Parent terms: is a rheumatic disease; is a primary immunodeficiency disease; is a arthritis
Child terms with annotated genes: Sjogren's syndrome (19); systemic juvenile rheumatoid arthritis (11)
